Organism: Homo sapiens
Source: miEAA, NPInter mature

microRNAs (20):
hsa-miR-122-3p hsa-miR-124-3p hsa-miR-15a-3p hsa-miR-15b-3p hsa-miR-16-1-3p hsa-miR-182-3p hsa-miR-195-3p hsa-miR-218-2-3p hsa-miR-224-3p hsa-miR-298 hsa-miR-424-3p hsa-miR-4308 hsa-miR-497-3p hsa-miR-498-5p hsa-miR-506-3p hsa-miR-522-3p hsa-miR-619-3p hsa-miR-6838-5p hsa-miR-769-3p hsa-miR-875-3p

microRNA set: RAB3D
